Organism: Homo sapiens
Source: Enrichr library Rummagene transcription factors
Set type: gene sets mined from supplementary tables of open-access papers
Resource: https://rummagene.com/

Genes (14):
- RGS10 (regulator of G protein signaling 10)
- RGS11 (regulator of G protein signaling 11)
- RGS12 (regulator of G protein signaling 12)
- RGS16 (regulator of G protein signaling 16)
- RGS17 (regulator of G protein signaling 17)
- RGS19 (regulator of G protein signaling 19)
- RGS2 (regulator of G protein signaling 2)
- RGS20 (regulator of G protein signaling 20)
- RGS3 (regulator of G protein signaling 3)
- RGS4 (regulator of G protein signaling 4)
- RGS5 (regulator of G protein signaling 5)
- RGS6 (regulator of G protein signaling 6)
- RGS7 (regulator of G protein signaling 7)
- RGS8 (regulator of G protein signaling 8)

Set: PMC10148553-12935 2023 Article 2932.nxml--Role Of RGS PITX2
Study: PMC10148553
